# fibrocystic

Organism: Homo sapiens
Source: Harmonizome dataset GeneRIF Biological Term Annotations
Set type: biological term
Association: gene-biological term associations from literature-supported statements describing functions of genes
Measurement: association by literature curation

Genes (7):
CYP19A1, GSTM1, AR, CYP11A1, GSTP1, CYP17A1, HSD17B1
